Organism: Homo sapiens
Source: TISSUES (Jensen lab), knowledge channel; confidence from 1 to 5
Aspect: BrendaTissueOBO

Genes annotated directly: confidence 4, UniProtKB-RC (34):
- ADPRM (ADP-ribose/CDP-alcohol diphosphatase, manganese dependent)
- ALG13 (ALG13 UDP-N-acetylglucosaminyltransferase subunit)
- APOBEC3C (apolipoprotein B mRNA editing enzyme catalytic subunit 3C)
- APOBEC3G (apolipoprotein B mRNA editing enzyme catalytic subunit 3G)
- AUP1 (AUP1 lipid droplet regulating VLDL assembly factor)
- CISD1 (CDGSH iron sulfur domain 1)
- COMMD8 (COMM domain containing 8)
- CPA6 (carboxypeptidase A6)
- CSNK1D (casein kinase 1 delta)
- CSNK1E (casein kinase 1 epsilon)
- DUSP22 (dual specificity phosphatase 22)
- DYNLRB1 (dynein light chain roadblock-type 1)
- EMILIN3 (elastin microfibril interfacer 3)
- LSM3 (LSM3 homolog, U6 small nuclear RNA and mRNA degradation associated)
- MAGOHB (mago homolog B, exon junction complex subunit)
- MRPS21 (mitochondrial ribosomal protein S21)
- MRPS35 (mitochondrial ribosomal protein S35)
- NGRN (neugrin, neurite outgrowth associated)
- NIF3L1 (NGG1 interacting factor 3 like 1)
- PLGRKT (plasminogen receptor with a C-terminal lysine)
- POGLUT1 (protein O-glucosyltransferase 1)
- PPCDC (phosphopantothenoylcysteine decarboxylase)
- PSENEN (presenilin enhancer, gamma-secretase subunit)
- PSMG2 (proteasome assembly chaperone 2)
- RAB4B (RAB4B, member RAS oncogene family)
- RANGRF (RAN guanine nucleotide release factor)
- RSL24D1 (ribosomal L24 domain containing 1)
- THEM6 (thioesterase superfamily member 6)
- TRMT11 (tRNA methyltransferase 11)
- USE1 (unconventional SNARE in the ER 1)
- VPS29 (VPS29 retromer complex component)
- VPS45 (vacuolar protein sorting 45 homolog)
- ZNF17 (zinc finger protein 17)
- ZNF470 (zinc finger protein 470)

Term: adult stem cell
Adult stem cells are undifferentiated cells that reproduce daily to provide certain specialized cells. Until recently it was thought that each of these cells could produce just one particular type of cell. This is called differentiation. However in the past few years, evidence has been gathered of stem cells that can transform into several different forms.
Identifier: BTO:0002666
Parent terms: is a pluripotent stem cell
Child terms with annotated genes: hematopoietic stem cell (29); mesenchymal stem cell (5)
